Organism: Homo sapiens
Source: DGIdb

Targets (4):
- MC1R (melanocortin 1 receptor): agonist; GuideToPharmacology
- MC3R (melanocortin 3 receptor): agonist; GuideToPharmacology
- MC4R (melanocortin 4 receptor): agonist; GuideToPharmacology
- MC5R (melanocortin 5 receptor): agonist; GuideToPharmacology

Compound: [125I]NDP-MSH
